Organism: Bos taurus
Source: Gene Ontology annotations
Aspect: molecular function
Evidence codes: IBA biological aspect of ancestor; IEA electronic annotation; ISS sequence or structural similarity

Genes annotated directly (1):
- SLC9A1 (solute carrier family 9 member A1): enables, IEA; ISS; IBA

Genes annotated directly: enables, IEA (7):
- A0AAA9TVX6
- CHP1 (calcineurin like EF-hand protein 1)
- LOC518911 (sodium/hydrogen exchanger 2)
- SLC9A6 (solute carrier family 9 member A6)
- SLC9A7 (solute carrier family 9 member A7)
- SLC9A9 (solute carrier family 9 member A9)
- SLC9B2 (solute carrier family 9 member B2)

Genes annotated directly: enables, IEA; IBA (6):
SLC9A5, SLC9A2, SLC9A4, SLC9A3, SLC9A8, SLC9C1

Further genes annotated to more specific terms (1):
- SLC38A5 (solute carrier family 38 member 5)

GO term: sodium:proton antiporter activity
Enables the transfer of a solute or solutes from one side of a membrane to the other according to the reaction: Na+(out) + H+(in) = Na+(in) + H+(out).
Identifier: GO:0015385
Synonyms: sodium/hydrogen antiporter activity; sodium:hydrogen antiporter activity; sodium:hydrogen exchange activity; sodium:hydrogen exchanger
Parent terms: is a sodium ion transmembrane transporter activity; is a metal cation:proton antiporter activity
Child terms with annotated genes: L-glutamine, sodium:proton antiporter activity (1); L-asparagine, sodium:proton antiporter activity (1); L-histidine, sodium:proton antiporter activity (1); neutral amino acid, sodium:proton antiporter activity (1)
